ovary (part 5 of 7)
Mus musculus, Alliance of Genome Resources curated wild-type expression

Identifier: EMAPA:17962
Parent terms: is a gonad; is a organ; part of female reproductive system
Child terms with annotated genes: surface epithelium of ovary (41); germ cell of ovary (1714); rete ovarii of ovary (9); mesenchymal stroma of ovary (133); developing vasculature of ovary (21); vasculature of ovary (4); corpus luteum (54); tunica albuginea of ovary (3); ovigerous cord (1649); ovary follicle (278); ovary theca (36); ovary cortex (3); ovary medulla (1)
Aspect: anatomical structure
Further genes annotated only to more specific terms: 812

Genes expressed here, continued:
- Polr2m: (TS23, RNA in situ)
- Esrra: (TS28, knock-in reporter); (TS28, knock-in reporter) PMID:24194600
- Ott: (TS26, RT-PCR) PMID:8842733
- Ackr3: (TS28, northern) PMID:16940167; (TS21, RNA in situ)
- Tubg1: (TS27, immunohistochemistry) PMID:39725823; (TS25, immunohistochemistry) PMID:39725823
- Cyb5r3: (TS28, knock-in reporter) PMID:24194600
- Cers5: (TS28, knock-in reporter) PMID:24194600; (TS23, RNA in situ)
- Smoc1: (TS22, RNA in situ) PMID:19842175; (TS21, RT-PCR) PMID:19842175; 5 more
- Mlx: (TS28, knock-in reporter) PMID:24194600
- Bbs10: (TS28, knock-in reporter) PMID:24194600
- Cited1: (TS23, RNA in situ)
- Nop10: (TS28, knock-in reporter) PMID:24194600
- Egfl6: (TS20, RNA in situ) PMID:22844512; (TS21, RNA in situ); 3 more
- Bmp15: (TS27, RT-PCR) PMID:27050391
- Psma3: (TS28, western) PMID:29158485
- Polk: (TS28, northern) PMID:12509270
- Sorbs3: (TS20, RNA in situ) PMID:11472845
- Kif18a: (TS20, RNA in situ) PMID:25824710; (TS28, RT-PCR) PMID:25824710
- Fpgs: (TS28, RT-PCR)
- Carhsp1: (TS20, RNA in situ)
- Gnai2: (TS23, RNA in situ)
- Gpr65: (TS28, RT-PCR)
- Kdm5d: (TS23, RNA in situ)
- Ncoa1: (TS23, RNA in situ); (TS28, knock-in reporter) PMID:24194600
- Pdia3: (TS28, RT-PCR)
- Dbr1: (TS28, knock-in reporter) PMID:24194600
- Wwox: (TS28, western) PMID:17360458; (TS28, immunohistochemistry) PMID:17360458
- Plekhj1: (TS22, RT-PCR) PMID:11602354
- Hbp1: (TS22, RNA in situ) PMID:28107452; (TS20, RT-PCR) PMID:28107452; 10 more
- Wnt3: (TS28, RT-PCR) PMID:18351675; (TS28, RT-PCR); 1 more
- D11Pas22: (TS28, RT-PCR) PMID:12383505
- Cyp51 (cytochrome P450, family 51): (TS20, immunohistochemistry) PMID:30420384; (TS28, western) PMID:18937335; 14 more
- Cbln4: (TS22, RT-PCR) PMID:15533830; (TS23, RT-PCR) PMID:35084365; 2 more
- Mamld1 (mastermind-like domain containing 1): (TS22, RNA in situ) PMID:17086185; (TS20, RNA in situ) PMID:17086185
- Bhmt: (TS28, knock-in reporter) PMID:24194600
- Mir34b: (TS28, RT-PCR) PMID:24982181
- Ppp3cc: (TS23, RNA in situ)
- Sst: (TS23, RNA in situ); (TS28, knock-in reporter) PMID:24194600
- Fasl: (TS28, RT-PCR)
- Smarca1: (TS23, RNA in situ); (TS28, northern) PMID:11359880
- Gria1: (TS28, RT-PCR)
- Dmrtc1b: (TS22, RT-PCR) PMID:16488114; (TS21, RT-PCR) PMID:16488114; 1 more
- Jade3: (TS23, RNA in situ)
- Cited4 (Cbp/p300-interacting transactivator, with Glu/Asp-rich carboxy-terminal domain, 4): (TS28, knock-in reporter) PMID:24194600; (TS23, RNA in situ)
- Dync1i2: (TS28, RT-PCR) PMID:20657784
- Rad21l: (TS28, knock-in reporter) PMID:24194600; (TS22, RT-PCR) PMID:26742488
- Hoxb6: (TS28, RT-PCR)
- Llgl1: (TS28, northern) PMID:8103190; (TS23, RNA in situ)
- Fbxl22: (TS28, knock-in reporter) PMID:24194600
- Sbspon: (TS21, RNA in situ)
- Ppm1f: (TS28, knock-in reporter); (TS28, RT-PCR)
- Spen: (TS23, RNA in situ)
- Bcs1l (BCS1 homolog, ubiquinol-cytochrome c reductase complex chaperone): (TS28, knock-in reporter) PMID:24194600
- Col2a1 (collagen, type II, alpha 1): (TS22, RT-PCR) PMID:15533830; (TS21, RT-PCR) PMID:12606408; 4 more
- Smyd2: (TS28, northern) PMID:16805913
- Ptch1: (TS23, RT-PCR) PMID:35084365; (TS21, RT-PCR) PMID:25224227
- Taf4b: (TS28, RT-PCR) PMID:24982181; (TS23, RNA in situ)
- Frs2: (TS28, knock-in reporter) PMID:24194600
- Kash5: (TS22, RT-PCR) PMID:22826121; (TS24, RT-PCR) PMID:22826121; 3 more
- Rbp1: (TS21, RNA in situ)
- Krt19: (TS26, RT-PCR) PMID:9810706; (TS22, immunohistochemistry) PMID:9810706; 2 more
- Itga8: (TS28, knock-in reporter) PMID:24194600
- Slc39a3 (solute carrier family 39 (zinc transporter), member 3): (TS28, northern) PMID:14525987
- Dpf1: (TS23, RNA in situ)
- Dnttip1 (deoxynucleotidyltransferase, terminal, interacting protein 1): (TS28, knock-in reporter) PMID:24194600
- Chp2: (TS28, knock-in reporter) PMID:24194600
- Fzd2: (TS28, RT-PCR) PMID:17532316; (TS28, RT-PCR) PMID:18351675; 2 more
- Ilf3: (TS23, RNA in situ); (TS21, RNA in situ) PMID:11804788
- Zfp64: (TS23, RNA in situ)
- Arl15: (TS28, knock-in reporter) PMID:24194600
- Gcna: (TS22, western) PMID:18239052; (TS25, western) PMID:18239052; 6 more
- Bmp5: (TS20, RT-PCR) PMID:19864314; (TS20, RT-PCR) PMID:20969841
- Fam20a: (TS28, knock-in reporter) PMID:24194600
- Zfp760: (TS23, RNA in situ)
- Arg1: (TS28, RT-PCR)
- Trerf1: (TS23, RNA in situ)
- Alk: (TS24, immunohistochemistry) PMID:16458083
- D11Pas56: (TS28, RT-PCR) PMID:12383505
- Nf1: (TS28, RT-PCR)
- Scara5: (TS20, RNA in situ) PMID:16245330; (TS21, RNA in situ) PMID:16245330; 3 more
- Cbfa2t2: (TS23, RNA in situ)
- Tfap2d: (TS23, RNA in situ)
- Tmem181a: (TS28, knock-in reporter) PMID:24194600
- Bcl2l10: (TS28, RT-PCR) PMID:9829980; (TS23, RT-PCR) PMID:9829980; 4 more
- Pum2: (TS28, northern) PMID:11780640; (TS28, knock-in reporter) PMID:24194600
- Mast3: (TS28, knock-in reporter) PMID:24194600
- Dazl: (TS24, immunohistochemistry) PMID:9288969; (TS20, northern) PMID:9588208; 15 more
- Clvs1: (TS28, knock-in reporter) PMID:24194600
- Tle6: (TS28, western) PMID:18804437; (TS28, western) PMID:31575650; 7 more
- Ube2j1: (TS28, knock-in reporter) PMID:24194600
- Nek7: (TS28, northern) PMID:10964517; (TS28, knock-in reporter) PMID:24194600
- Cox7b2: (TS28, RT-PCR) PMID:34326397
- Hmbox1: (TS23, RNA in situ)
- Dixdc1: (TS28, RT-PCR) PMID:15857680; (TS28, northern) PMID:15857680
- Ppfibp2: (TS28, RT-PCR) PMID:9199242
- Brca1: (TS28, RT-PCR)
- Timd6: (TS28, knock-in reporter) PMID:24194600
- Hic2: (TS23, RNA in situ)
- Trim25: (TS23, RNA in situ); (TS28, RT-PCR) PMID:10426580
- Kmt2a: (TS23, RNA in situ)
- Sox2: (TS28, RT-PCR); (TS21, RNA in situ) PMID:16166252; 7 more
- Kndc1: (TS28, northern) PMID:16099729
- Ptpro: (TS28, RT-PCR)
- Osbpl5: (TS22, RT-PCR) PMID:20168089
- Cic: (TS23, RNA in situ)
- Bcl2l1: (TS28, northern) PMID:14623242; (TS28, RT-PCR)
- Rcc1: (TS26, RT-PCR) PMID:8842733
- Qrich1: (TS23, RNA in situ)
- Dbp: (TS23, RNA in situ)
- Coq2: (TS28, knock-in reporter) PMID:24194600
- Neat1: (TS20, RT-PCR) PMID:41255714; (TS28, RNA in situ) PMID:21444682; 2 more
- Ovol1: (TS28, knock-in reporter) PMID:24194600
- Cirsr: (TS23, RNA in situ)
- Hint1: (TS28, northern) PMID:9770345; (TS28, western) PMID:9770345
- Ppard: (TS28, RT-PCR); (TS28, knock-in reporter)
- Pbx1: (TS28, RT-PCR) PMID:11335119; (TS23, RNA in situ)
- Prkce: (TS23, RNA in situ)
- Scrn1: (TS20, RT-PCR) PMID:19864314; (TS21, RT-PCR) PMID:19864314
- Bicd1: (TS28, knock-in reporter) PMID:24194600
- Mir182: (TS21, RT-PCR) PMID:23946534
- Kntc1: (TS28, knock-in reporter) PMID:24194600
- Ddit3: (TS28, knock-in reporter) PMID:24194600
- Sirpa: (TS28, knock-in reporter) PMID:24194600
- Scamp5: (TS28, knock-in reporter) PMID:24194600
- Pou6f1: (TS23, RNA in situ)
- Fbxl19: (TS23, RNA in situ)
- Lpar6: (TS28, knock-in reporter) PMID:24194600
- D11Pas27: (TS28, RT-PCR) PMID:12383505
- Tshz3: (TS21, RNA in situ)
- Wnt7a: (TS27, RT-PCR) PMID:18351675; (TS28, RT-PCR); 1 more
- Rnaset2a (ribonuclease T2A): (TS23, RNA in situ) PMID:21267068
- Cpa1: (TS23, RNA in situ) PMID:21267068
- Ncald: (TS28, knock-in reporter) PMID:24194600
- Mtmr1: (TS28, RT-PCR)
- Mir96: (TS21, RT-PCR) PMID:23946534
- Ppia: (TS27, RT-PCR) PMID:14507777; (TS28, RT-PCR) PMID:14507777; 1 more
- Fosl2: (TS28, RT-PCR) PMID:7700631; (TS23, RNA in situ)
- Sox14: (TS28, RT-PCR)
- Frk: (TS28, northern) PMID:7733928; (TS28, RT-PCR)
- Gtf2h3: (TS23, RNA in situ)
- Trp53rkb: (TS23, RNA in situ)
- Sohlh2: (TS25, RT-PCR) PMID:19014927; (TS25, RT-PCR) PMID:22805237; 23 more
- Msi2: (TS28, northern) PMID:11588182
- Kat2b: (TS23, RNA in situ); (TS28, northern) PMID:9742083
- H2ax (H2A.X variant histone): (TS21, immunohistochemistry) PMID:14561636; (TS28, immunohistochemistry) PMID:36178098; 2 more
- Zbtb25: (TS23, RNA in situ)
- Anln: (TS25, western) PMID:39725823
- Sel1l: (TS23, RNA in situ); (TS21, RNA in situ)
- Pabpc1: (TS28, RT-PCR) PMID:9883581; (TS28, RT-PCR) PMID:15630085
- Slitrk1: (TS20, RNA in situ) PMID:22844512; (TS20, RT-PCR) PMID:19864314; 3 more
- Nron: (TS28, northern) PMID:16141075
- Slc11a2 (solute carrier family 11 (proton-coupled divalent metal ion transporters), member 2): (TS28, RT-PCR) PMID:8661115
- Cacng3: (TS28, RT-PCR)
- Cpn1: (TS28, knock-in reporter) PMID:24194600
- Ccdc182: (TS20, RNA in situ); (TS20, RNA in situ) PMID:19301398; 7 more
- Mrps18c: (TS28, knock-in reporter) PMID:24194600; (TS28, RT-PCR) PMID:32376682
- Psd (pleckstrin and Sec7 domain containing): (TS28, northern) PMID:19494129
- Sparc: (TS28, northern) PMID:3384223; (TS20, RNA in situ); 1 more
- Eloa: (TS23, RNA in situ)
- Srcin1: (TS28, knock-in reporter) PMID:24194600
- Elf5: (TS28, northern) PMID:9840936
- Mrgprd: (TS28, knock-in reporter) PMID:24194600
- Nrf1: (TS23, RNA in situ)
- Snx2: (TS23, RT-PCR) PMID:38310234; (TS25, RT-PCR) PMID:38310234
- Pcgf1: (TS28, knock-in reporter) PMID:24194600
- Fam181b: (TS28, RT-PCR) PMID:26407640
- Ddx47 (DEAD box helicase 47): (TS20, RNA in situ)
- Pdlim1: (TS23, RNA in situ)
- Brd3: (TS23, RNA in situ); (TS23, RT-PCR) PMID:35084365
- Ezr: (TS28, RT-PCR)
- Nrg1: (TS20, immunohistochemistry) PMID:10545246
- Slirp: (TS22, RNA in situ) PMID:11044607
- Zfp277: (TS23, RNA in situ)
- Ppp2r5b: (TS28, northern) PMID:15095873
- Med1: (TS28, northern) PMID:12093747
- Arih2: (TS28, knock-in reporter) PMID:24194600
- Sprr2d: (TS21, RNA in situ) PMID:19864314; (TS20, RNA in situ) PMID:19864314; 4 more
- Nsdhl: (TS28, northern) PMID:10369263
- Ptpn18: (TS28, northern) PMID:8875997; (TS28, RT-PCR)
- Nhlh1 (nescient helix loop helix 1): (TS23, RNA in situ)
- Prkacb: (TS28, RT-PCR)
- Plpp6: (TS28, knock-in reporter) PMID:24194600
- Nlrp2: (TS28, western) PMID:28630100; (TS28, RT-PCR) PMID:22295082
- Six1: (TS23, RT-PCR) PMID:35084365
- Ret: (TS28, RT-PCR)
- Sin3b: (TS23, RNA in situ)
- Nrsn1: (TS28, knock-in reporter) PMID:24194600
- Rif1 (replication timing regulatory factor 1): (TS20, RNA in situ); (TS28, northern) PMID:15042697
- Tbp: (TS28, RT-PCR) PMID:16412700
- Crtc1: (TS28, RT-PCR) PMID:24982181
- Acsm2: (TS28, knock-in reporter) PMID:24194600
- Rimklb: (TS28, knock-in reporter) PMID:24194600
- Ms4a1 (membrane-spanning 4-domains, subfamily A, member 1): (TS28, RT-PCR)
- Apoa1 (apolipoprotein A-I): (TS28, RT-PCR) PMID:15265030
- Csnk2a2: (TS23, RNA in situ)
- Npsr1: (TS28, knock-in reporter) PMID:24194600
- Trim14: (TS23, RNA in situ)
- Ch25h (cholesterol 25-hydroxylase): (TS28, knock-in reporter) PMID:24194600
- Plk1: (TS28, western) PMID:21772266; (TS28, northern) PMID:21772266
- Gpc2: (TS28, knock-in reporter) PMID:24194600
- Kcnj8: (TS21, RNA in situ)
- Vezf1: (TS28, northern) PMID:9986727
- Aggf1: (TS23, RNA in situ)
- Chst8: (TS28, knock-in reporter) PMID:24194600
- Gjc2: (TS28, northern) PMID:11160382
- Bex6: (TS28, knock-in reporter) PMID:24194600
- Grhl2: (TS23, RNA in situ)
- Myl6: (TS28, RT-PCR)
- Chic2 (cysteine-rich hydrophobic domain 2): (TS28, knock-in reporter) PMID:24194600
- Aptx: (TS28, knock-in reporter) PMID:24194600
- Gmcl1: (TS28, northern) PMID:10448096
- Tdrd1 (tudor domain containing 1): (TS23, immunohistochemistry) PMID:14550528; (TS23, RT-PCR) PMID:14550528; 3 more
- Trem2: (TS23, RNA in situ)
- Btaf1: (TS23, RNA in situ)
- Nek11 (NIMA (never in mitosis gene a)-related expressed kinase 11): (TS28, knock-in reporter) PMID:24194600
- Elof1: (TS28, knock-in reporter) PMID:24194600
- Sppl2a: (TS23, RNA in situ)
- Rdx: (TS28, knock-in reporter) PMID:24194600
- Fbxl21: (TS28, knock-in reporter) PMID:24194600
- Taf7l: (TS23, RNA in situ); (TS21, RT-PCR) PMID:19864314; 1 more
- Chp1: (TS23, RNA in situ)
- Gpr142 (G protein-coupled receptor 142): (TS28, knock-in reporter) PMID:24194600
- Dram2: (TS28, knock-in reporter) PMID:24194600
- Usp10: (TS28, RT-PCR)
- Fabp3: (TS28, RT-PCR)
- Rnf43: (TS23, RNA in situ)
- Wt1: (TS21, RNA in situ) PMID:8117616; (TS23, RT-PCR) PMID:35084365; 16 more
- Galp: (TS28, knock-in reporter) PMID:24194600
- Maged2: (TS28, RT-PCR); (TS22, RT-PCR); 1 more
- Prpf18: (TS28, knock-in reporter) PMID:24194600
- Ccdc201: (TS23, RT-PCR) PMID:17567914; (TS28, RT-PCR) PMID:17567914; 3 more
- Dpm3 (dolichyl-phosphate mannosyltransferase polypeptide 3): (TS28, knock-in reporter) PMID:24194600
- Pafah1b2: (TS28, RT-PCR)
- Exoc2: (TS23, RNA in situ)
- Cep57l1: (TS28, knock-in reporter) PMID:24194600
- Ccna2 (cyclin A2): (TS28, RT-PCR)
- Rhbdf1: (TS28, knock-in reporter) PMID:24194600
- Bmal2: (TS20, RNA in situ); (TS23, RNA in situ)
- Ncoa3: (TS23, RNA in situ)
- Lhx8: (TS25, western) PMID:22796561; (TS27, western) PMID:22796561; 3 more
- H2-T7: (TS28, RT-PCR) PMID:18416856
- Fyttd1: (TS20, RNA in situ)
- Myog: (TS23, RNA in situ)
- Csf1: (TS28, RT-PCR) PMID:20504948
- Map2k7: (TS23, RNA in situ)
- Ncoa2: (TS23, RNA in situ); (TS28, northern) PMID:19043588; 1 more
- Snx27: (TS28, knock-in reporter) PMID:24194600
- Thbs2: (TS27, RNA in situ); (TS24, RNA in situ)
- Ap3s1: (TS28, knock-in reporter) PMID:24194600
- Ifitm1: (TS21, RT-PCR) PMID:14516695; (TS25, RT-PCR) PMID:14516695; 2 more
- Aldh1a2: (TS28, western) PMID:10570467; (TS21, immunohistochemistry) PMID:32494737
- Nbl1: (TS28, RNase protection) PMID:9831647
- Ppp1r15a: (TS28, northern) PMID:12824288
- Stx19: (TS28, knock-in reporter) PMID:24194600
- Zfp553: (TS23, RNA in situ)
- Trim39: (TS23, RNA in situ); (TS28, knock-in reporter) PMID:24194600
- Lpp: (TS28, knock-in reporter) PMID:24194600
- Rfc1: (TS28, knock-in reporter) PMID:24194600
- Rhoa: (TS20, RNA in situ)
- Fbxw7: (TS23, RNA in situ)
- Ascl2 (achaete-scute family bHLH transcription factor 2): (TS22, RT-PCR) PMID:20168089; (TS23, RNA in situ)
- Dnajc7: (TS28, knock-in reporter) PMID:24194600
- Lmo4: (TS23, RT-PCR) PMID:35084365
- Mir135a-1: (TS21, RT-PCR) PMID:23946534
- Nfe2l3 (nuclear factor, erythroid derived 2, like 3): (TS23, RNA in situ)
- Igh-8: (TS28, RT-PCR)
- Zmat2: (TS23, RNA in situ)
- Apob: (TS28, RT-PCR) PMID:15265030
- Cox15: (TS28, knock-in reporter) PMID:24194600
- Phlda2: (TS22, RT-PCR) PMID:20168089; (TS21, RNA in situ); 1 more
- Timp3: (TS20, western) PMID:12815621; (TS20, RT-PCR) PMID:11869290; 10 more
- Efnb1 (ephrin B1): (TS23, RNA in situ); (TS28, northern) PMID:7649373
- Cops2: (TS23, RNA in situ); (TS28, western) PMID:15183309
- Oxnad1: (TS23, RNA in situ)
- Pdzd8 (PDZ domain containing 8): (TS28, knock-in reporter) PMID:24194600
- Prss21: (TS28, RT-PCR) PMID:11259427; (TS28, northern) PMID:11259427
- Trpc3: (TS21, RT-PCR) PMID:38425503
- Cep295nl: (TS28, knock-in reporter) PMID:24194600; (TS28, RT-PCR) PMID:16985004
- Slco4c1 (solute carrier organic anion transporter family, member 4C1): (TS21, RNA in situ)
- Strn4: (TS28, knock-in reporter) PMID:24194600
- Ndufv1: (TS28, knock-in reporter) PMID:24194600
- Abhd4: (TS23, RNA in situ)
- Bcl9l: (TS28, RT-PCR) PMID:24982181
- Nt5e: (TS28, RT-PCR)
- Tardbp: (TS23, RNA in situ); (TS28, knock-in reporter) PMID:20040602; 1 more
- Rin3: (TS28, knock-in reporter) PMID:24194600
- Ctdspl (CTD small phosphatase like): (TS28, knock-in reporter) PMID:24194600
- Mrm3 (mitochondrial rRNA methyltransferase 3): (TS28, knock-in reporter) PMID:24194600
- 4930563E18Rik: (TS20, RNA in situ) PMID:19864314; (TS21, RNA in situ) PMID:19864314; 2 more
- Col6a2: (TS28, knock-in reporter) PMID:24194600; (TS28, RT-PCR) PMID:12466854
- Dnase1l2: (TS28, knock-in reporter) PMID:24194600
- H2-T10: (TS28, RT-PCR) PMID:18416856
- Hmgb2: (TS23, RNA in situ)
- Ywhaq: (TS28, RT-PCR)
- Lgals3bp: (TS28, RT-PCR)
- Folr1: (TS28, western) PMID:27122634; (TS28, western) PMID:29034232
- Irf9: (TS28, RT-PCR)
- Zfp207 (zinc finger protein 207): (TS28, knock-in reporter) PMID:24194600
- Prkar2a: (TS28, RT-PCR)
- Cop1 (COP1, E3 ubiquitin ligase): (TS23, RNA in situ)
- Rhox13: (TS25, RT-PCR) PMID:18675325; (TS23, RNA in situ); 3 more
- Lrrc40: (TS20, RNA in situ)
- Odc1: (TS28, knock-in reporter) PMID:24194600
- Rtcb: (TS28, RT-PCR) PMID:36178098
- Ahsg: (TS28, knock-in reporter) PMID:24194600
- Fas: (TS28, RT-PCR); (TS23, RNA in situ)
- Csnk1g1: (TS23, RNA in situ)
- Nek3: (TS28, northern) PMID:10393247
- Bcar1: (TS28, RT-PCR)
- Acat2: (TS28, knock-in reporter) PMID:24194600
- 4930529C04Rik: (TS23, RNA in situ)
- Crbn: (TS28, knock-in reporter) PMID:24194600
- Ppp2r1a: (TS23, RNA in situ)
- Txnl1: (TS28, RNA in situ) PMID:16438969
- Bak1: (TS28, RT-PCR)
- Cdk16: (TS28, northern) PMID:1437147
- Usp8: (TS28, northern) PMID:11500497; (TS28, western) PMID:11500497
- Flnb: (TS28, knock-in reporter) PMID:24194600
- H2-Q5: (TS28, RT-PCR) PMID:18416856
- Arpc1b (actin related protein 2/3 complex, subunit 1B): (TS21, RNA in situ)
- E330034G19Rik: (TS27, RT-PCR) PMID:17567914
- Nfil3: (TS28, knock-in reporter) PMID:24194600
- Rock2: (TS23, RNA in situ)
- Lrp4 (low density lipoprotein receptor-related protein 4): (TS21, RNA in situ) PMID:16434236; (TS28, RT-PCR) PMID:16434236; 1 more
- Nup37: (TS28, knock-in reporter) PMID:24194600
- Zfp623: (TS23, RNA in situ); (TS20, RNA in situ)
- Bex2: (TS21, knock-in reporter) PMID:25143383
- Zfp11: (TS23, RNA in situ)
- Ube2o: (TS28, knock-in reporter) PMID:24194600
- Ddx21: (TS20, RNA in situ)
- Bid: (TS28, northern) PMID:9721221; (TS28, RT-PCR)
- Gm20544 (predicted gene 20544): (TS28, RT-PCR) PMID:36134711
- Rtn3: (TS23, RNA in situ); (TS28, western) PMID:11990451
- Mettl22: (TS28, knock-in reporter) PMID:24194600
- Pias4: (TS23, RNA in situ)
- Hes3: (TS23, RNA in situ)
- Hpgd: (TS21, RNA in situ)
- Ccn5 (cellular communication network factor 5): (TS22, immunohistochemistry) PMID:18481203; (TS24, immunohistochemistry) PMID:18481203
- Eif4h (eukaryotic translation initiation factor 4H): (TS28, knock-in reporter) PMID:24194600; (TS23, RNA in situ)
- Dmrtc1c1: (TS21, RT-PCR) PMID:22844512; (TS20, RNA in situ) PMID:22844512; 8 more
- Gata4: (TS28, northern) PMID:8455608; (TS23, RNA in situ) PMID:9231805; 26 more
- S1pr4 (sphingosine-1-phosphate receptor 4): (TS28, RT-PCR)
- Sh3bgr (SH3-binding domain glutamic acid-rich protein): (TS28, RT-PCR) PMID:12466854
- C1qtnf5: (TS28, knock-in reporter) PMID:24194600
- Zfpl1: (TS23, RNA in situ)
- Inhba: (TS28, northern) PMID:1373953; (TS28, RT-PCR) PMID:17071781; 5 more
- Pank1: (TS21, RT-PCR) PMID:22844512; (TS20, RT-PCR) PMID:22844512; 1 more
- Sp3: (TS23, RNA in situ)
- Orai1: (TS28, knock-in reporter) PMID:24194600
- Fads1 (fatty acid desaturase 1): (TS28, knock-in reporter) PMID:24194600
- Zfp629: (TS23, RNA in situ)
- Ticam1: (TS23, RNA in situ)
- Psd4: (TS28, knock-in reporter) PMID:24194600
- Tmem147: (TS21, RNA in situ)
- Trbv14: (TS28, RT-PCR)
- Usp2: (TS28, knock-in reporter) PMID:24194600
- Mthfd2: (TS28, RT-PCR) PMID:24733394
- Nme6: (TS28, knock-in reporter) PMID:24194600
- Nr5a2: (TS27, RNA in situ) PMID:16003771; (TS23, RNA in situ) PMID:16003771; 3 more
- Wasl: (TS23, RNA in situ)
- Ncoa4 (nuclear receptor coactivator 4): (TS28, RT-PCR) PMID:20354146; (TS28, immunohistochemistry) PMID:20354146; 1 more
- Pole3: (TS23, RNA in situ)
- Dtna: (TS21, RT-PCR) PMID:12617826; (TS21, RT-PCR) PMID:15533830; 4 more
- Arhgap23: (TS28, knock-in reporter) PMID:24194600
- Cdh1: (TS25, western) PMID:39725823; (TS25, western) PMID:27013242; 13 more
- Mir92-1: (TS28, RT-PCR) PMID:17597072
- Pate4: (TS28, knock-in reporter) PMID:24194600
- Prdx3: (TS28, RT-PCR); (TS23, RNA in situ) PMID:21267068
- Hormad1: (TS23, RT-PCR) PMID:15567723; (TS23, RNA in situ) PMID:21267068; 7 more
- Hes6 (hairy and enhancer of split 6): (TS23, RNA in situ)
- Creb1: (TS23, RNA in situ); (TS25, RT-PCR) PMID:38310234; 1 more
- Elk3: (TS28, northern) PMID:8892757; (TS23, RNA in situ)
- Hsf2bp: (TS23, RNA in situ); (TS28, RT-PCR) PMID:12466854; 1 more
- Rnf10: (TS23, RNA in situ); (TS28, knock-in reporter) PMID:24194600
- Mrpl39: (TS28, RT-PCR) PMID:12466854
- Litaf: (TS23, RNA in situ)
- Slc46a3: (TS28, knock-in reporter) PMID:24194600
- Drd3: (TS28, RT-PCR)
- Hoxb7: (TS28, northern) PMID:1983116
- Atg13: (TS28, knock-in reporter) PMID:24194600
- Lrrfip1: (TS28, knock-in reporter) PMID:24194600
- Ptpru: (TS28, knock-in reporter) PMID:24194600
- Spag4: (TS28, knock-in reporter) PMID:24194600
- Kif26b: (TS28, knock-in reporter) PMID:24194600
- Notch2: (TS23, RT-PCR) PMID:22652674; (TS28, RT-PCR) PMID:24982181; 5 more
- Vegfb: (TS28, knock-in reporter) PMID:24194600; (TS28, RT-PCR)
- Ppt2: (TS28, knock-in reporter) PMID:24194600
- Anks1b: (TS22, RT-PCR) PMID:41255714; (TS20, RT-PCR) PMID:41255714
- C1qbp: (TS20, RNA in situ)
- Tmprss15: (TS22, RNA in situ) PMID:12466854
- Cer1 (cerberus 1, DAN family BMP antagonist): (TS28, RT-PCR)
- Omp: (TS28, RT-PCR)
- Stra6: (TS24, RNA in situ) PMID:9203140
- Cd40: (TS28, RT-PCR)
- Btn1a1: (TS23, RNA in situ)
- Edf1: (TS21, RNA in situ)
- Atp8a1: (TS28, RT-PCR); (TS28, knock-in reporter)
- Col4a2: (TS20, RNA in situ)
- Acap1: (TS28, knock-in reporter) PMID:24194600
- Zrsr2: (TS28, RT-PCR)
- Pik3r1: (TS25, western) PMID:38310234; (TS23, western) PMID:38310234; 1 more
- Stmn1: (TS23, RNA in situ)
- Trim35: (TS22, RNA in situ) PMID:11044607; (TS21, RNA in situ)
- Cdk14: (TS28, northern) PMID:9547506
- Rufy3: (TS28, knock-in reporter) PMID:24194600
- Pabpc2: (TS28, RT-PCR) PMID:9883581
- Cacnb2: (TS23, RNA in situ); (TS28, knock-in reporter) PMID:24194600
- Pgrmc1: (TS23, RNA in situ)
- Zfp768: (TS23, RNA in situ)
- Mirc5: (TS20, RT-PCR) PMID:21844366; (TS21, RT-PCR) PMID:21844366
- Slc2a4: (TS28, RT-PCR)
- Pdzk1: (TS27, RT-PCR) PMID:17567914
- Fkbp6: (TS28, knock-in reporter) PMID:24194600
- Afap1l2: (TS28, knock-in reporter) PMID:24194600
- Hoxa6: (TS28, RT-PCR)
- D11Pas17: (TS28, RT-PCR) PMID:12383505
- Prg3: (TS28, knock-in reporter) PMID:24194600
- H2-T22 (histocompatibility 2, T region locus 22): (TS28, RT-PCR) PMID:18416856
- Prokr1: (TS28, knock-in reporter) PMID:24194600; (TS28, RT-PCR) PMID:12746324
- Zbtb46 (zinc finger and BTB domain containing 46): (TS23, RNA in situ)
- Smarcal1: (TS23, RNA in situ)
- Bud31: (TS23, RNA in situ)
- Fam246a: (TS28, RT-PCR) PMID:32668405
- Dnajc2: (TS28, RT-PCR)
- Crim1: (TS25, knock-in reporter) PMID:17106887
- Trim30a: (TS23, RNA in situ)
- Rasa1: (TS28, knock-in reporter) PMID:24194600
- Mylk: (TS28, RNA in situ) PMID:11121372
- Irf1: (TS23, RNA in situ)
- Bag3: (TS28, knock-in reporter) PMID:24194600
- Amer2: (TS22, RNA in situ) PMID:20503382
- Zkscan3: (TS23, RNA in situ)
- Odf2: (TS28, RT-PCR) PMID:17078042
- Sox7: (TS28, RT-PCR); (TS23, RNA in situ)
- Zfy1: (TS23, RNA in situ)
- Lasp1 (LIM and SH3 protein 1): (TS23, RNA in situ); (TS28, northern) PMID:9511759
- Gatd3a: (TS28, RT-PCR) PMID:12466854
- Grin2b: (TS28, RT-PCR)
- Akt3: (TS28, RT-PCR) PMID:12783884
- Irgm1: (TS28, RT-PCR)
- Hpn: (TS24, RT-PCR) PMID:35639639; (TS28, northern) PMID:9395459; 2 more
- Smarcd2: (TS28, knock-in reporter) PMID:24194600; (TS23, RNA in situ)
- Kcnj3: (TS28, RT-PCR)
- Rrbp1: (TS28, northern) PMID:11167022
- Micos13: (TS28, knock-in reporter) PMID:24194600
- Cbx2 (chromobox 2): (TS23, RT-PCR) PMID:35084365; (TS28, western) PMID:9571155
- Col6a1: (TS28, RNA in situ); (TS23, RNA in situ); 1 more
- Macir: (TS28, knock-in reporter) PMID:24194600
- Ftdc2: (TS28, RT-PCR) PMID:31322925; (TS27, RT-PCR) PMID:17567914
- Pkd1: (TS28, knock-in reporter) PMID:24194600
- Slc50a1: (TS28, knock-in reporter) PMID:24194600
- Akr1a1 (aldo-keto reductase family 1, member A1): (TS28, northern) PMID:10842086
- Vcp: (TS28, RT-PCR) PMID:30476006; (TS22, RNA in situ) PMID:11044607; 1 more
- Ooep: (TS23, RT-PCR) PMID:18804437; (TS25, RT-PCR) PMID:18804437; 11 more
- Sf3a2 (splicing factor 3a, subunit 2): (TS22, RT-PCR) PMID:11602354; (TS23, RNA in situ)
- Dkk2: (TS27, RT-PCR) PMID:18351675; (TS28, RT-PCR) PMID:10495270; 1 more
- Xiap: (TS28, RT-PCR); (TS23, RNA in situ)
- Erbb3: (TS28, RT-PCR)
- Pdx1 (pancreatic and duodenal homeobox 1): (TS28, RT-PCR)
- Brpf1: (TS22, RNA in situ) PMID:11044607
- Zkscan14: (TS23, RNA in situ)
- Trappc10: (TS28, RT-PCR) PMID:12466854
- Tmem68: (TS23, RNA in situ)
- Abca1: (TS28, knock-in reporter) PMID:24194600
- Primpol (primase and polymerase (DNA-directed)): (TS28, knock-in reporter) PMID:24194600
- Tlx3: (TS23, RNA in situ)
- Tmem237 (transmembrane protein 237): (TS28, knock-in reporter) PMID:24194600
- Adam19: (TS21, RNA in situ); (TS20, RNA in situ)
- Thbs4: (TS28, RT-PCR)
- Fktn (fukutin): (TS20, RNA in situ)
- Smu1: (TS20, RNA in situ)
- Myo18a: (TS22, RNA in situ) PMID:11044607
- Map3k4: (TS23, RT-PCR) PMID:35084365; (TS23, RNA in situ)
- Map2k1: (TS28, RT-PCR) PMID:24982181
- Ccnd1: (TS28, RT-PCR) PMID:24982181; (TS28, RT-PCR); 1 more
- Rffl: (TS28, RT-PCR) PMID:12383505
- Suds3: (TS22, RNA in situ) PMID:11044607
- Chac1: (TS28, northern) PMID:22445366
- Dcun1d3: (TS23, RNA in situ)
- Fastkd5: (TS28, knock-in reporter) PMID:24194600
- Setdb2: (TS22, RNA in situ) PMID:20826732
- Ubqln4 (ubiquilin 4): (TS28, northern) PMID:20940304; (TS28, western) PMID:20940304
- Zfp879: (TS23, RNA in situ)
- Myh1: (TS28, knock-in reporter) PMID:24194600
- Map3k12: (TS23, RNA in situ); (TS28, northern) PMID:7983011
- Majin (membrane anchored junction protein): (TS28, RT-PCR) PMID:34326397
- Mageb18: (TS26, RT-PCR); (TS28, RT-PCR); 1 more
- Prkch: (TS28, RT-PCR)
- Oas1e: (TS28, RT-PCR) PMID:31322925
- Ddrgk1: (TS28, knock-in reporter) PMID:24194600
- Cltrn: (TS21, RNA in situ)
- Stc1: (TS25, RNA in situ) PMID:11146507; (TS21, RNA in situ); 4 more
- Gsdmc4: (TS21, RNA in situ)
- Eif3e: (TS28, northern) PMID:7853537; (TS28, western) PMID:30087825; 2 more
- Sumo3: (TS28, RT-PCR) PMID:12466854
- Amh (anti-Mullerian hormone): (TS24, RNA in situ) PMID:11431689; (TS23, RT-PCR) PMID:35084365; 9 more
- Suv39h1: (TS28, northern) PMID:11094092; (TS23, RNA in situ)
- Mta2: (TS23, RNA in situ)
- Ap4e1: (TS28, knock-in reporter) PMID:24194600
- Fxr2: (TS28, knock-in reporter) PMID:24194600
- Tmprss2: (TS28, RT-PCR) PMID:16428450; (TS28, RT-PCR) PMID:20152175
- Snx3: (TS28, knock-in reporter) PMID:24194600
- Reln: (TS28, RNA in situ) PMID:9337136
- Amy: (TS28, RT-PCR)
- Palb2: (TS28, knock-in reporter) PMID:24194600
- Zfyve16: (TS23, RNA in situ)
- Slc7a2: (TS28, RT-PCR) PMID:9334265; (TS23, RNA in situ) PMID:21267068
- Golga2: (TS25, immunohistochemistry) PMID:39725823; (TS27, immunohistochemistry) PMID:39725823
- Psd2: (TS20, RNA in situ); (TS21, RNA in situ)
- Trio: (TS25, RT-PCR) PMID:38310234; (TS23, RT-PCR) PMID:38310234
- Prdx2: (TS28, RT-PCR)
- Chtf18: (TS28, northern) PMID:18250106; (TS28, knock-in reporter) PMID:24194600; 2 more
- Tmub2: (TS28, knock-in reporter) PMID:24194600
- C9orf72: (TS28, knock-in reporter) PMID:24194600
- Esr2: (TS25, western) PMID:38310234; (TS28, RT-PCR) PMID:10426580; 4 more
- H1f8: (TS28, RT-PCR) PMID:18184919; (TS28, northern) PMID:11171391; 1 more
- Dap3: (TS28, northern) PMID:11017876
- Eif4enif1: (TS28, RT-PCR) PMID:16343815; (TS28, RNA in situ) PMID:16343815
- Sp5: (TS28, knock-in reporter) PMID:24194600; (TS20, RT-PCR) PMID:21654186
- Aire (autoimmune regulator): (TS22, RNA in situ) PMID:12466854
- Zbtb11: (TS23, RNA in situ)
- Tmem174: (TS20, RT-PCR) PMID:22844512; (TS21, RT-PCR) PMID:22844512; 1 more
- Aurka: (TS28, northern) PMID:9205101; (TS28, knock-in reporter) PMID:24194600
- Mir335: (TS28, RT-PCR) PMID:17597072
- Ace2: (TS21, RNA in situ)
- Rtraf: (TS28, knock-in reporter) PMID:24194600
- Gna13: (TS28, knock-in reporter) PMID:24194600
- Smim11: (TS22, RNA in situ) PMID:12466854; (TS28, knock-in reporter) PMID:24194600; 1 more
- Cadps2: (TS28, RT-PCR) PMID:14715936
- Arx: (TS23, RNA in situ); (TS23, RNA in situ) PMID:21267068; 2 more
- Ccl9 (C-C motif chemokine ligand 9): (TS28, knock-in reporter) PMID:24194600; (TS28, RT-PCR)
- H19: (TS22, RT-PCR) PMID:20168089
- Frem1: (TS28, RT-PCR) PMID:17462874
- Oprd1: (TS28, RT-PCR)
- Acta1: (TS28, RT-PCR)
- Champ1: (TS23, RNA in situ)
- Ipo8: (TS28, knock-in reporter) PMID:24194600
- Exosc6: (TS28, RT-PCR) PMID:37940010
- Ihh: (TS28, RT-PCR)
- Scn11a: (TS28, RT-PCR); (TS28, RT-PCR) PMID:10623609
- Acaa1b: (TS21, RNA in situ)
- Steap2: (TS28, knock-in reporter) PMID:24194600
- Itga2: (TS28, RT-PCR)
- Gas6: (TS20, RNA in situ); (TS28, knock-in reporter) PMID:24194600
- Arglu1: (TS28, RT-PCR) PMID:30698747
- Ssr3: (TS23, RNA in situ)
- Itgb1: (TS20, immunohistochemistry) PMID:10079228; (TS28, RT-PCR)
- Topaz1: (TS20, RT-PCR) PMID:22069478; (TS22, RT-PCR) PMID:22069478; 4 more
- Supt6: (TS23, RNA in situ); (TS22, RNA in situ) PMID:33749946
- Veph1: (TS28, RT-PCR) PMID:15388229
- Hoxd4: (TS28, RT-PCR)
- Gnrhr: (TS28, RT-PCR) PMID:17948256
- Spata24: (TS28, northern) PMID:19515240; (TS28, knock-in reporter) PMID:24194600
- Cacybp: (TS23, RNA in situ)
- Tomm20: (TS23, RNA in situ)
- Zfp871: (TS28, knock-in reporter) PMID:24194600
- Mitf: (TS28, RT-PCR); (TS28, RT-PCR) PMID:12652657
- Aff3: (TS23, RNA in situ); (TS21, RNA in situ)
- Nelfb: (TS28, RT-PCR) PMID:19340312
- Clpx: (TS28, knock-in reporter) PMID:24194600
